Organism: Escherichia coli K-12
Source: Gene Ontology annotations
Aspect: biological process
Evidence codes: IBA biological aspect of ancestor; IDA direct assay; IEA electronic annotation; IMP mutant phenotype

Genes annotated directly (3):
- thiS (sulfur carrier protein ThiS): acts upstream of or within, IDA PMID:17403671 | involved in, IBA
- thiI (tRNA uridine 4-sulfurtransferase): involved in, IEA; IBA
- thiF (sulfur carrier protein ThiS adenylyltransferase): acts upstream of or within, IMP PMID:11438688; IMP PMID:8432721

GO term: thiazole biosynthetic process
The chemical reactions and pathways resulting in the formation of a thiazole, a five-membered heterocyclic ring structure containing a sulfur in the 1-position and a nitrogen in the 3-position.
Identifier: GO:0052837
Synonyms: thiazole anabolism; thiazole biosynthesis; thiazole formation; thiazole synthesis
Parent terms: is a sulfur compound biosynthetic process; is a thiazole metabolic process
